Set: Hemoglobinuria, Paroxysmal
Species: Homo sapiens
Database: Harmonizome dataset HuGE Navigator Gene-Phenotype Associations
Set type: phenotype
Association: gene-phenotype associations by automated GWAS curation
Measurement: genetic association by text-mining

Genes (39):
C3 C5 CR1 HLA-A HLA-B HLA-C HLA-DQA1 HLA-DQB1 HLA-DRB1 IFNG IL10 IL12A IL1A IL1B IL1R1 IL1RN IL2 IL4 IL4R IL6 KIR2DL1 KIR2DL2 KIR2DL3 KIR2DL4 KIR2DL5A
KIR2DL5B KIR2DP1 KIR2DS1 KIR2DS2 KIR2DS3 KIR2DS4 KIR2DS5 KIR3DL1 KIR3DL2 KIR3DL3 KIR3DP1 KIR3DS1 TGFB1 TNF
